PROCA1 (Homo sapiens): relations recorded in curated interaction databases

PROCA1 interacts with CASP6 (IntAct) [PMID 32814053]; CCNA1 (BioGRID/HPRD) [PMID 15159402]; HIP1 (IntAct) [PMID 32814053]; LAMP2 (IntAct) [PMID 32814053]; VIM (IntAct/BioGRID) [PMID 30021884]; ZFP36L2 (BioGRID) [PMID 29449217].